microRNA set: rRNA binding (GO:0019843)
Species: Homo sapiens
Database: miEAA, GO Annotations indirect mature

microRNAs (378):
hsa-miR-342-3p, hsa-miR-4648, hsa-miR-5590-3p, hsa-miR-23a-3p, hsa-miR-148b-3p, hsa-miR-30a-5p, hsa-miR-5693, hsa-miR-2681-5p, hsa-miR-320a-3p, hsa-miR-3065-5p, hsa-miR-548f-3p, hsa-miR-877-3p, hsa-miR-4267, hsa-miR-590-3p, hsa-miR-519d-3p, hsa-miR-6729-5p, hsa-miR-378j, hsa-miR-186-5p, hsa-miR-6746-5p, hsa-let-7e-5p, hsa-miR-130b-3p, hsa-miR-3652, hsa-miR-3173-3p, hsa-miR-665, hsa-miR-3161,
hsa-miR-20a-5p, hsa-miR-3185, hsa-miR-642a-5p, hsa-miR-2355-5p, hsa-miR-6867-5p, hsa-miR-4696, hsa-miR-4521, hsa-miR-942-5p, hsa-let-7b-5p, hsa-miR-3689a-5p, hsa-miR-766-3p, hsa-miR-6086, hsa-miR-93-3p, hsa-miR-4695-3p, hsa-miR-92a-3p, hsa-miR-2115-3p, hsa-miR-504-3p, hsa-miR-6749-3p, hsa-miR-6771-5p, hsa-miR-3609, hsa-miR-548ah-3p, hsa-miR-6728-3p, hsa-miR-222-3p, hsa-miR-519b-3p, hsa-miR-548am-3p,
hsa-miR-6770-5p, hsa-miR-301b-3p, hsa-miR-4769-5p, hsa-let-7c-5p, hsa-miR-625-5p, hsa-miR-429, hsa-miR-218-5p, hsa-miR-4691-5p, hsa-miR-6832-3p, hsa-miR-496, hsa-miR-8073, hsa-miR-522-3p, hsa-miR-409-3p, hsa-miR-3920, hsa-miR-6837-3p, hsa-miR-125a-5p, hsa-miR-6790-5p, hsa-miR-5197-3p, hsa-miR-503-5p, hsa-miR-16-1-3p, hsa-miR-34a-5p, hsa-miR-6890-3p, hsa-miR-421, hsa-miR-182-5p, hsa-miR-6778-5p,
hsa-miR-204-5p, hsa-miR-1827, hsa-miR-526b-3p, hsa-miR-3529-3p, hsa-miR-548at-5p, hsa-miR-3622a-3p, hsa-miR-1304-3p, hsa-miR-6716-5p, hsa-miR-1245b-3p, hsa-miR-383-5p, hsa-miR-129-5p, hsa-miR-125b-5p, hsa-miR-5696, hsa-miR-4642, hsa-miR-5088-3p, hsa-miR-152-3p, hsa-miR-4694-3p, hsa-miR-20b-5p, hsa-miR-4713-5p, hsa-miR-208a-3p, hsa-miR-6867-3p, hsa-miR-654-3p, hsa-miR-215-5p, hsa-miR-5690, hsa-miR-6515-3p,
hsa-miR-8082, hsa-miR-371b-5p, hsa-miR-6510-3p, hsa-miR-1910-3p, hsa-miR-526b-5p, hsa-miR-1289, hsa-miR-148a-3p, hsa-miR-128-3p, hsa-miR-4667-3p, hsa-miR-6888-3p, hsa-miR-3118, hsa-miR-548p, hsa-miR-6512-3p, hsa-miR-377-5p, hsa-miR-744-3p, hsa-miR-3688-5p, hsa-miR-153-3p, hsa-miR-192-5p, hsa-miR-548aj-3p, hsa-miR-6499-3p, hsa-miR-2276-5p, hsa-miR-582-3p, hsa-miR-95-5p, hsa-miR-511-3p, hsa-miR-4284,
hsa-miR-1251-3p, hsa-miR-6839-5p, hsa-miR-3198, hsa-miR-423-3p, hsa-miR-6501-5p, hsa-miR-200c-3p, hsa-miR-3664-5p, hsa-miR-3135b, hsa-miR-19a-3p, hsa-miR-216a-3p, hsa-miR-3689e, hsa-miR-10a-5p, hsa-miR-3164, hsa-miR-298, hsa-miR-4502, hsa-miR-1301-3p, hsa-miR-6792-3p, hsa-miR-524-5p, hsa-miR-4484, hsa-miR-15b-5p, hsa-miR-196a-5p, hsa-miR-544a, hsa-miR-4729, hsa-miR-143-5p, hsa-miR-92b-3p,
hsa-miR-488-5p, hsa-miR-221-5p, hsa-miR-296-3p, hsa-miR-1252-3p, hsa-miR-203b-3p, hsa-miR-525-5p, hsa-miR-646, hsa-miR-18b-3p, hsa-miR-6809-5p, hsa-miR-7158-3p, hsa-miR-4733-5p, hsa-miR-6849-3p, hsa-miR-150-5p, hsa-miR-124-3p, hsa-miR-2116-3p, hsa-miR-1233-5p, hsa-miR-1245b-5p, hsa-miR-519c-3p, hsa-miR-548e-3p, hsa-miR-4478, hsa-miR-200b-3p, hsa-miR-132-3p, hsa-miR-454-5p, hsa-miR-142-5p, hsa-miR-4760-5p,
hsa-miR-195-5p, hsa-miR-6507-5p, hsa-miR-4685-3p, hsa-miR-548az-3p, hsa-miR-3665, hsa-miR-613, hsa-miR-6793-3p, hsa-miR-1-3p, hsa-miR-629-3p, hsa-miR-485-5p, hsa-miR-548ax, hsa-miR-4635, hsa-miR-5189-3p, hsa-miR-20a-3p, hsa-miR-122-5p, hsa-miR-520d-5p, hsa-miR-301a-3p, hsa-miR-3679-3p, hsa-miR-4680-5p, hsa-miR-6868-5p, hsa-miR-891a-3p, hsa-miR-328-3p, hsa-miR-367-5p, hsa-miR-3142, hsa-miR-4309,
hsa-miR-4428, hsa-miR-4287, hsa-miR-3180-5p, hsa-miR-149-5p, hsa-miR-576-3p, hsa-miR-4745-5p, hsa-miR-4796-3p, hsa-miR-6820-3p, hsa-miR-3194-3p, hsa-miR-17-5p, hsa-miR-6812-3p, hsa-miR-4534, hsa-miR-4423-5p, hsa-miR-299-3p, hsa-miR-4772-3p, hsa-miR-1256, hsa-miR-27a-3p, hsa-miR-3120-5p, hsa-miR-6511a-5p, hsa-miR-4658, hsa-miR-645, hsa-miR-3671, hsa-miR-1267, hsa-miR-874-3p, hsa-miR-6891-5p,
hsa-miR-6845-3p, hsa-miR-4772-5p, hsa-miR-4654, hsa-miR-10b-5p, hsa-miR-106a-5p, hsa-miR-484, hsa-miR-6875-3p, hsa-miR-520a-5p, hsa-miR-655-5p, hsa-miR-3154, hsa-miR-3157-3p, hsa-miR-3166, hsa-miR-6884-5p, hsa-miR-6738-3p, hsa-miR-586, hsa-miR-580-5p, hsa-miR-4468, hsa-miR-6514-5p, hsa-miR-25-3p, hsa-miR-657, hsa-miR-3927-5p, hsa-miR-423-5p, hsa-miR-216b-5p, hsa-miR-8061, hsa-miR-4524b-3p,
hsa-miR-3922-5p, hsa-miR-3666, hsa-miR-3151-3p, hsa-miR-206, hsa-miR-548aq-3p, hsa-miR-1304-5p, hsa-miR-4294, hsa-miR-27b-3p, hsa-miR-6888-5p, hsa-miR-4649-5p, hsa-miR-3121-3p, hsa-miR-340-5p, hsa-miR-454-3p, hsa-miR-193b-3p, hsa-miR-188-3p, hsa-miR-3929, hsa-miR-561-3p, hsa-miR-331-3p, hsa-miR-151a-3p, hsa-miR-185-3p, hsa-miR-19b-3p, hsa-miR-4709-5p, hsa-miR-548ah-5p, hsa-miR-1470, hsa-miR-6892-3p,
hsa-miR-6754-3p, hsa-miR-935, hsa-miR-5571-3p, hsa-miR-7113-3p, hsa-miR-98-5p, hsa-miR-4430, hsa-miR-100-3p, hsa-miR-144-3p, hsa-miR-3681-3p, hsa-miR-4660, hsa-miR-548az-5p, hsa-miR-4481, hsa-miR-26a-5p, hsa-miR-26b-5p, hsa-miR-5197-5p, hsa-miR-4649-3p, hsa-miR-6720-5p, hsa-miR-5580-3p, hsa-miR-3176, hsa-miR-885-3p, hsa-miR-4522, hsa-miR-6818-5p, hsa-miR-1248, hsa-miR-106b-5p, hsa-miR-211-5p,
hsa-miR-548ao-5p, hsa-miR-548a-3p, hsa-miR-6858-3p, hsa-miR-6885-3p, hsa-miR-1238-5p, hsa-miR-335-5p, hsa-miR-412-3p, hsa-miR-3646, hsa-miR-519a-3p, hsa-miR-6758-3p, hsa-miR-30c-5p, hsa-miR-3613-3p, hsa-miR-5193, hsa-miR-29a-3p, hsa-miR-31-5p, hsa-miR-7160-5p, hsa-miR-134-5p, hsa-miR-3689b-5p, hsa-miR-371a-5p, hsa-miR-4758-5p, hsa-miR-548j-3p, hsa-miR-4469, hsa-miR-574-5p, hsa-miR-7977, hsa-miR-548t-5p,
hsa-miR-16-5p, hsa-miR-100-5p, hsa-miR-3908, hsa-miR-548x-3p, hsa-miR-324-3p, hsa-miR-5186, hsa-miR-802, hsa-miR-361-5p, hsa-miR-7111-3p, hsa-miR-103a-3p, hsa-miR-155-5p, hsa-miR-4705, hsa-miR-23b-3p, hsa-miR-223-5p, hsa-miR-130a-3p, hsa-miR-5698, hsa-miR-4646-3p, hsa-miR-15a-5p, hsa-miR-548ae-3p, hsa-miR-1825, hsa-miR-6881-3p, hsa-miR-580-3p, hsa-miR-598-3p, hsa-miR-1324, hsa-miR-548ar-3p,
hsa-miR-183-5p, hsa-miR-8053, hsa-miR-6780a-3p, hsa-miR-29b-1-5p, hsa-miR-607, hsa-miR-6851-3p, hsa-miR-506-5p, hsa-miR-1277-5p, hsa-miR-3689f, hsa-miR-373-5p, hsa-miR-8087, hsa-miR-93-5p, hsa-miR-4295, hsa-miR-455-3p, hsa-miR-372-5p, hsa-miR-6886-3p, hsa-miR-4724-3p, hsa-miR-29a-5p, hsa-miR-224-3p, hsa-miR-616-5p, hsa-miR-532-3p, hsa-miR-198, hsa-miR-1253, hsa-miR-29c-3p, hsa-miR-1296-5p,
hsa-miR-2114-5p, hsa-miR-4450, hsa-miR-6778-3p
